# Pemphigoid gestationis

Organism: Homo sapiens
Source: Enrichr library Rare Diseases AutoRIF ARCHS4 Predictions
Set type: genes associated with a disease
Resource: https://amp.pharm.mssm.edu/geneshot/

Genes (200):
ABCA7, ABTB1, ACSL1, ADAM8, ADGRE5, AKNA, ALOX5, AOAH, AP5B1, APBB1IP, APOBR, AQP9, ARAP1, ARHGAP27, ARHGAP30, ARHGAP4, ARHGAP45, ARHGAP9, ARHGEF1, ARRB2, ATG16L2, BCL3, BCL6, C1RL, C5AR1,
CCDC88B, CCR1, CD300LB, CDC42SE1, CEACAM3, CFP, CHST15, CORO1A, CPPED1, CSF2RB, CSK, CTDSP1, CTSS, CXCR1, CXCR2, CYBA, CYP4F3, CYTH1, CYTH4, DNM2, DOK3, DPEP2, EFHD2, EHBP1L1, ELF4,
EVI2B, FBRS, FCGR3A, FCGRT, FGD3, FGR, FKBP8, FMNL1, FPR1, FURIN, GAA, GAK, GLT1D1, GMIP, GNAI2, GPSM3, GRK2, GRK6, GRN, HAL, HCK, HCLS1, HK3, HLA-A, HLA-B,
HLA-C, HLA-E, ICAM3, IL10RA, IL13RA1, IL17RA, IL6R, IQSEC1, IRF1, ITGAX, ITM2B, KHNYN, KLF13, LAPTM5, LCP1, LGALS9, LILRA6, LILRB2, LILRB3, LITAF, LRCH4, LRG1, LRP10, LRRC25, LSP1,
LYN, MAN2B1, MAP3K11, MAP3K3, MGAT1, MMP25, MPEG1, MYD88, MYO1F, MYO9B, NADK, NBEAL2, NCF1, NCF1B, NCF1C, NCF2, NCF4, NFAM1, NLRC5, NOD2, NUCB1, OGFR, OSCAR, P2RY13, PARP10,
PIK3CD, PIK3R5, PILRA, PLCB2, PLEKHO2, PPM1M, PPP1R18, PPP1R9B, PRKCD, PSTPIP1, PTAFR, PTK2B, PTPN6, R3HDM4, RARA, RASGRP4, RASSF5, RGS14, RHOG, RIN3, RNF166, RPS6KA1, RXRA, SBNO2, SECTM1,
SELPLG, SERPINA1, SH3BP1, SHKBP1, SIGLEC5, SIGLEC9, SIPA1, SIRPA, SIRPB1, SIRPB2, SLC12A9, SLC15A3, SMAP2, SPI1, STAT6, STK40, STXBP2, SUN2, TAP1, TBC1D2B, TCIRG1, TEP1, TGFB1, THEMIS2, TLN1,
TLR2, TLR8, TMBIM1, TMEM127, TNFRSF10C, TNFRSF14, TNFRSF1A, TNFRSF1B, TOM1, TRAPPC14, TRIM25, TYK2, TYMP, TYROBP, UNC13D, UNC93B1, VASP, VSIR, WAS, WDR81, WDTC1, WIPF1, XPO6, YPEL3, ZDHHC18
